Disease: congenital generalized lipodystrophy type 3
Species: Homo sapiens
Database: Rat Genome Database disease ontology annotations
Description: A congenital generalized lipodystrophy that has material basis in an autosomal recessive mutation of CAV1 on chromosome 7q31.2.
Identifier: DOID:0111137
Synonyms: Berardinelli-Seip Congenital Lipodystrophy, Type 3; BSCL3; CGL3
Parent terms: is a congenital generalized lipodystrophy
Evidence codes: EXP inferred from experiment; IAGP association of genotype and phenotype

Genes annotated directly (1):
- CAV1 (caveolin 1): EXP from CTD; IAGP from ClinVar; IAGP from OMIM; 2 more
